Organism: Mus musculus
Source: MSigDB 2026.2.Mm, GO biological process

Members (15):
- Atg9b (autophagy related 9B)
- Synpo2 (synaptopodin 2)
- Stub1 (STIP1 homology and U-Box containing protein 1)
- Snca (synuclein, alpha)
- Bag3 (BCL2-associated athanogene 3)
- Snrnp70 (small nuclear ribonucleoprotein 70 (U1))
- Gfap (glial fibrillary acidic protein)
- Lamp2 (lysosomal-associated membrane protein 2)
- Zdhhc12 (zinc finger, DHHC domain containing 12)
- Ctsa (cathepsin A)
- Plk3 (polo like kinase 3)
- Clu (clusterin)
- Atg7 (autophagy related 7)
- Atg5 (autophagy related 5)
- Hspa8 (heat shock protein family A (Hsp70) member 8)

Set: GOBP_CHAPERONE_MEDIATED_AUTOPHAGY
chaperone-mediated autophagy
Exact source: GO:0061684
